Signature: Leukemia_Cleaver10_12genes
Species: Homo sapiens
Database: GeneSigDB
Description: Table S3b. GSEA leading edges from Wnt/Ca2+/cGMP pathway
Tissue: Leukemia
Study organism: Human
Platform: affy_U133Plus2
Source paper: PMID 20459861, TableS3b1

Genes (12):
CAMK2B, CAMK2G, DAG1, ITPR1, ITPR2, ITPR3, NFAT5, PDE6A, PDE6B, PDE6C, PDE6D, TF
